# guanylate cyclase complex, soluble

Organism: Xenopus laevis
Source: Gene Ontology annotations
Aspect: cellular component
Evidence codes: IEA electronic annotation

Complex that possesses guanylate cyclase activity and is not bound to a membrane.

Genes annotated directly (1):
- gucy1b1.S (guanylate cyclase 1 soluble subunit beta 1 S homeolog): part of, IEA

Identifier: GO:0008074
Parent terms: is a catalytic complex; part of cytosol
